# NONHSAG045294

Organism: Homo sapiens
Source: miEAA, NPInter mature

microRNAs (2):
hsa-miR-23c, hsa-miR-323a-3p
